# positive regulation of triglyceride transport

Organism: Sus scrofa
Source: Gene Ontology annotations
Aspect: biological process
Evidence codes: IEA electronic annotation

Any process that activates or increases the frequency, rate or extent of triglyceride transport.

Genes annotated directly (2):
- LPCAT3 (lysophosphatidylcholine acyltransferase 3): involved in, IEA
- LPL (lipoprotein lipase): involved in, IEA

Identifier: GO:1905885
Synonyms: positive regulation of triacylglycerol transport; up regulation of triacylglycerol transport; up regulation of triglyceride transport; up-regulation of triacylglycerol transport; up-regulation of triglyceride transport; upregulation of triacylglycerol transport
Parent terms: is a positive regulation of acylglycerol transport; is a regulation of triglyceride transport
Regulates: positively regulates triglyceride transport
